Organism: Homo sapiens
Source: Enrichr library Rummagene signatures
Set type: gene sets mined from supplementary tables of open-access papers
Resource: https://rummagene.com/

Labelled down (14):
- EGR1 (early growth response 1)
- GTF2I (general transcription factor IIi)
- HIF1A (hypoxia inducible factor 1 subunit alpha)
- GTF2IRD1 (GTF2I repeat domain containing 1)
- BCL6B (BCL6B transcription repressor)
- SMAD5 (SMAD family member 5)
- KLF3 (KLF transcription factor 3)
- EGR3 (early growth response 3)
- ZBTB14 (zinc finger and BTB domain containing 14)
- REST (RE1 silencing transcription factor)
- EPAS1 (endothelial PAS domain protein 1)
- E2F2 (E2F transcription factor 2)
- BCL3 (BCL3 transcription coactivator)
- HES1 (hes family bHLH transcription factor 1)

Set: PMC9242727-Table 3.xlsx-Common Dn 24H 214-Unnamed 2
Study: PMC9242727
